# response to aluminum ion

Organism: Rattus norvegicus
Source: Gene Ontology annotations
Aspect: biological process
Evidence codes: IDA direct assay; IEP expression pattern

Any process that results in a change in state or activity of a cell or an organism (in terms of movement, secretion, enzyme production, gene expression, etc.) as a result of an aluminum ion stimulus.

Genes annotated directly (9):
- Qdpr (quinoid dihydropteridine reductase): involved in, IEP PMID:3477172
- Xdh (xanthine dehydrogenase): involved in, IDA PMID:11787993
- Bcl2 (BCL2, apoptosis regulator): involved in, IEP PMID:17967740
- Plcd1 (phospholipase C, delta 1): involved in, IEP PMID:10814511
- Alad (aminolevulinate dehydratase): involved in, IEP PMID:518129
- Maob (monoamine oxidase B): involved in, IEP PMID:19526156
- Glud1 (glutamate dehydrogenase 1): involved in, IDA PMID:10806405
- Nt5e (5' nucleotidase, ecto): involved in, IEP PMID:17686601
- Lonp1 (lon peptidase 1, mitochondrial): involved in, IEP PMID:19010380

Further genes annotated to more specific terms (2):
- Entpd1 (ectonucleoside triphosphate diphosphohydrolase 1)
- Becn1 (beclin 1)

Identifier: GO:0010044
Synonyms: response to aluminium ion; response to aluminum
Parent terms: is a response to metal ion
Child terms with annotated genes: cellular response to aluminum ion (2)
